endosome fission
Canis lupus familiaris, Gene Ontology annotations

The process by which early and late endosomes undergo budding and fission reactions that separate regions destined for lysosomal degradation from carriers to be recycled to the plasma membrane.

Identifier: GO:0140285
Parent terms: is a organelle fission
Aspect: biological process
Evidence codes: IBA biological aspect of ancestor; IEA electronic annotation

Genes annotated directly (4):
- CORO1C (coronin 1C): involved in, IEA
- TMCC1 (transmembrane and coiled-coil domain family 1): involved in, IBA; IEA
- WASHC5 (WASH complex subunit 5): involved in, IBA; IEA
- WIPI1 (WD repeat domain, phosphoinositide interacting 1): involved in, IEA
